positive regulation of dopamine receptor signaling pathway
Sus scrofa, Gene Ontology annotations

Any process that activates or increases the frequency, rate or extent of the dopamine receptor protein signaling pathway. A dopamine receptor signaling pathway is the series of molecular signals generated as a consequence of a dopamine receptor binding to one of its physiological ligands.

Identifier: GO:0060161
Synonyms: positive regulation of dopamine receptor signalling pathway
Parent terms: is a positive regulation of G protein-coupled receptor signaling pathway; is a regulation of dopamine receptor signaling pathway
Regulates: positively regulates G protein-coupled dopamine receptor signaling pathway
Aspect: biological process
Evidence codes: IEA electronic annotation; ISS sequence or structural similarity

Genes annotated directly (3):
- CAV2 (caveolin 2): involved in, IEA; ISS PMID:15569306
- VPS35 (VPS35 retromer complex component): involved in, IEA
- LRRK2 (leucine rich repeat kinase 2): involved in, IEA
